Organism: Rattus norvegicus
Source: miEAA, GO Annotations indirect mature

microRNAs (5):
- rno-miR-133a-3p
- rno-miR-133b-3p
- rno-miR-145-5p
- rno-miR-24-3p
- rno-miR-350

microRNA set: glucose import (GO:0046323)
